THEMIS (Homo sapiens): relations recorded in curated interaction databases

THEMIS interacts with CORO1A (IntAct) [PMID 25535246]; GRB2 (IntAct/BioGRID) [PMID 21189249, 23460737, 25535246, 28046066, 28514442, 33961781]; LAT (IntAct) [PMID 21189249, 23460737]; LCK (IntAct) [PMID 23460737]; MID1IP1 (IntAct) [PMID 25535246]; PLCG1 (IntAct) [PMID 21189249, 23460737]; POTEF (IntAct/BioGRID) [PMID 28514442, 33961781]; PRMT6 (IntAct/BioGRID) [PMID 23455924]; PTPN11 (IntAct/BioGRID) [PMID 25535246, 28514442, 33961781]; PTPN6 (IntAct) [PMID 25535246]; ZAP70 (IntAct) [PMID 23460737].